Organism: Candida tropicalis MYA-3404
Source: Gene Ontology annotations
Aspect: biological process
Evidence codes: IEA electronic annotation

Genes annotated directly (1):
- RSR1 (Ras family GTPase): acts upstream of or within, IEA

Further genes annotated to more specific terms (62):
ACE2, ADA2, ANB1, ARC15, ARC18, ARC35, ARC40, ARP3, ASH1, BUB2, CDC14, CDC23, CDC42, CDC5, CEK1, CHK1, CPH1, CPH2, CST20, CTRG_00743, CTRG_00755, CTRG_00903, CTRG_02816, CTRG_02952, CTRG_03964,
CTRG_04392, CTRG_05256, CTRG_06245, ESP1, FKH2, GIN4, GLE1, HAP2, HAP31, HAP5, HAT1, HAT2, HGC1, HMO1, HSL1, HST7, MAC1, MAD2, MCM1, MKC1, MKK2, MMS21, MPS1, PFY1, RAP1,
RHB1, RTA3, SAC7, SGO1, SNF5, STP1, SWI1, TEC1, UME6, USO5, WOR1, ZCF8

GO term: regulation of cellular component organization
Any process that modulates the frequency, rate or extent of a process involved in the formation, arrangement of constituent parts, or disassembly of cell structures, including the plasma membrane and any external encapsulating structures such as the cell wall and cell envelope.
Identifier: GO:0051128
Synonyms: regulation of cellular component organisation
Parent terms: is a regulation of cellular process
Regulates: regulates cellular component organization
Child terms with annotated genes: regulation of cell growth (24); regulation of endocytosis (1); regulation of organelle organization (22); regulation of protein-containing complex disassembly (2); regulation of protein-containing complex assembly (6); negative regulation of cellular component organization (6); positive regulation of cellular component organization (4); regulation of fungal-type cell wall organization (9); regulation of phospholipid translocation (1); regulation of cell septum assembly (2); regulation of chromatin organization (1); regulation of supramolecular fiber organization (7)
